Organism: Mus musculus
Source: Mouse Genome Informatics, Mammalian Phenotype annotations of single-gene genotypes

Genes whose perturbation gives this phenotype (64):
- Ahr (aryl-hydrocarbon receptor): Ahr<tm1.2Arte>/Ahr<tm1.2Arte> PMID:24174576
- Akap3 (A kinase anchor protein 3): Akap3<em1Hqi>/Akap3<em1Hqi> PMID:31969357
- Akap4 (A kinase anchor protein 4): Akap4<tm1Eddy>/Y PMID:12167408; Akap4<em1Hqi>/Y PMID:31969357
- Arl2bp (ADP-ribosylation factor-like 2 binding protein): Arl2bp<em1Visu>/Arl2bp<em1Visu> PMID:31425546
- Armc2 (armadillo repeat containing 2): Armc2<em1Pfr>/Armc2<em1Pfr> PMID:30686508
- Arsa (arylsulfatase A): Arsa<tm1Gie>/Arsa<tm1Gie> PMID:21965315
- AU040320 (expressed sequence AU040320): AU040320<tm1b(EUCOMM)Wtsi>/AU040320<tm1b(EUCOMM)Wtsi> PMID:29991750
- Baz1a (bromodomain adjacent to zinc finger domain 1A): Baz1a<tm1.1Sky>/Baz1a<tm1.1Sky> PMID:24244200
- Best1 (bestrophin 1): Best1<tm1Web>/Best1<tm1Web> PMID:25941382
- Cabcoco1 (ciliary associated calcium binding coiled-coil 1): Cabcoco1<em1Gaof>/Cabcoco1<em1Gaof> PMID:37601242
- Ccdc146 (coiled-coil domain containing 146): Ccdc146<em1Cya>/Ccdc146<em1Cya> PMID:38038747
- Ccdc181 (coiled-coil domain containing 181): Ccdc181<em1Qsh>/Ccdc181<em1Qsh> PMID:39245650
- Ccdc38 (coiled-coil domain containing 38): Ccdc38<em1Cya>/Ccdc38<em1Cya> PMID:35587122
- Cdc14a (CDC14 cell division cycle 14A): Cdc14a<em1Jgao>/Cdc14a<em1Jgao> PMID:32679235
- Cep70 (centrosomal protein 70): Cep70<em1Qiao>/Cep70<em1Qiao> PMID:33980814
- Cep72 (centrosomal protein 72): Cep72<em1Lmgg>/Cep72<em1Lmgg> PMID:36277211
- Cep78 (centrosomal protein 78): Cep78<em1Xjg>/Cep78<em1Xjg> PMID:36756949
- Cfap119 (cilia and flagella associated protein 119): Cfap119<em1Gaof>/Cfap119<em1Gaof> PMID:37601242
- Cfap206 (cilia and flagella associated protein 206): Cfap206<tm1.2Gos>/Cfap206<tm1.2Gos> PMID:32376681; Cfap206<em1Yxc>/Cfap206<em1Yxc> PMID:34255152
- Cfap43 (cilia and flagella associated protein 43): Cfap43<em1Pfr>/Cfap43<em1Pfr> PMID:29449551; Cfap43<em1Fzh>/Cfap43<em1Fzh> PMID:28552195; Cfap43<em2Fzh>/Cfap43<em2Fzh> PMID:28552195
- Cfap44 (cilia and flagella associated protein 44): Cfap44<em1Fzh>/Cfap44<em1Fzh> PMID:28552195
- Cfap53 (cilia and flagella associated protein 53): Cfap53<em1Cya>/Cfap53<em1Cya> PMID:34124066
- Cfap57 (cilia and flagella associated protein 57): Cfap57<em1Qsh>/Cfap57<em1Qsh> PMID:36752199
- Cfap58 (cilia and flagella associated protein 58): Cfap58<em1Fzh>/Cfap58<em1Fzh> PMID:32791035
- Cfap61 (cilia and flagella associated protein 61): Cfap61<em1Mngx>/Cfap61<em1Mngx> PMID:34792097; Cfap61<em1Yqt>/Cfap61<em1Yqt> PMID:35387802
- Cfap65 (cilia and flagella associated protein 65): Cfap65<em1Fzh>/Cfap65<em1Fzh> PMID:31501240; Cfap65<em1Yqt>/Cfap65<em1Yqt> PMID:34231842
- Cfap69 (cilia and flagella associated protein 69): Cfap69<em1Fzh>/Cfap69<em1Fzh> PMID:30415212
- Cfap70 (cilia and flagella associated protein 70): Cfap70<em1Chnsr>/Cfap70<em1Chnsr> PMID:37352829; Cfap70<em2Chnsr>/Cfap70<em2Chnsr> PMID:37352829
- Csnk2a2 (casein kinase 2, alpha prime polypeptide): Csnk2a2<tm1Dcs>/Csnk2a2<tm1Dcs> PMID:12950107
- Dnah10 (dynein, axonemal, heavy chain 10): Dnah10<em1Yxc>/Dnah10<em1Yxc> PMID:34237282; Dnah10<em2Yxc>/Dnah10<em2Yxc> PMID:34237282
- Dnah2 (dynein, axonemal, heavy chain 2): Dnah2<em1(IMPC)Tcp>/Dnah2<em1(IMPC)Tcp> PMID:33968937
- Dnah8 (dynein, axonemal, heavy chain 8): Dnah8<em1Osb>/Dnah8<em1Osb> PMID:32619401
- Dnhd1 (dynein heavy chain domain 1): Dnhd1<em1Glin>/Dnhd1<em1Glin> PMID:34932939
- Dpy19l2 (dpy-19 like 2): Dpy19l2<tm1Lex>/Dpy19l2<tm1Lex> PMID:22764053
- Drc1 (dynein regulatory complex subunit 1): Drc1<em2Mngx>/Drc1<em2Mngx> PMID:34169321; Drc1<em3Mngx>/Drc1<em3Mngx> PMID:34169321
- Dynlt2b (dynein light chain Tctex-type 2B): Dynlt2b<em1Ktmr>/Dynlt2b<em1Ktmr> PMID:39827215
- Egr4 (early growth response 4): Egr4<tm1Jmi>/Egr4<tm1Jmi> PMID:10529423
- Foxn1 (forkhead box N1): Foxn1<nu>/Foxn1<nu> PMID:5980117
- Gopc (golgi associated PDZ and coiled-coil motif containing): Gopc<tm1.1Tno>/Gopc<tm1.1Tno> PMID:17360959; Gopc<tm1.1Tno>/Gopc<tm1.1Tno> PMID:12149515
- Hadh (hydroxyacyl-Coenzyme A dehydrogenase): Hadh<em1Jgao>/Hadh<em1Jgao> PMID:36398584
- Hipk4 (homeodomain interacting protein kinase 4): Hipk4<tm1b(KOMP)Mbp>/Hipk4<tm1b(KOMP)Mbp> PMID:32163033
- Ing2 (inhibitor of growth family, member 2): Ing2<tm1.1Ccha>/Ing2<tm1.1Ccha> PMID:21124965
- Krt19 (keratin 19): Krt19<tm1Alki>/Krt19<tm1Alki> PMID:16015579; Krt19<tm1Alki>/Krt19<+> PMID:16015579
- Lcn8 (lipocalin 8): Lcn8<em1Jgao>/Lcn8<em1Jgao> PMID:33631677
- Lrp8 (low density lipoprotein receptor-related protein 8, apolipoprotein e receptor): Lrp8<tm1Her>/Lrp8<tm1Her> PMID:12695510
- Lrrc46 (leucine rich repeat containing 46): Lrrc46<em1Cya>/Lrrc46<em1Cya> PMID:35955660
- Odf1 (outer dense fiber of sperm tails 1): Odf1<tm1Shf>/Odf1<tm1Shf> PMID:22037768
- Pfn4 (profilin family, member 4): Pfn4<em1Hsc>/Pfn4<em1Hsc> PMID:35950913; Pfn4<em2Hsc>/Pfn4<em2Hsc> PMID:35950913
- Pla2g3 (phospholipase A2, group III): Pla2g3<tm1Murm>/Pla2g3<tm1Murm> PMID:20424323
- Pms2 (PMS1 homolog2, mismatch repair system component): Pms2<tm1Lisk>/Pms2<tm1Lisk> PMID:20624957
- Prss21 (serine protease 21): Prss21<tm1Anta>/Prss21<tm1Anta> PMID:19571264
- Prss55 (serine protease 55): Prss55<em1Huizh>/Prss55<em1Huizh> PMID:33417308
- Qrich2 (glutamine rich 2): Qrich2<em1Xdz>/Qrich2<em1Xdz> PMID:30683861
- repro2: repro2/repro2 PMID:16920728
- Rxrb (retinoid X receptor beta): Rxrb<tm1Ipc>/Rxrb<tm1Ipc> PMID:8557197
- Spaca1 (sperm acrosome associated 1): Spaca1<tm1.1Osb>/Spaca1<tm1.1Osb> PMID:22949614
- Spag4 (sperm associated antigen 4): Spag4<tm1(KOMP)Mbp>/Spag4<tm1(KOMP)Mbp> PMID:26621829
- Styxl1 (serine/threonine/tyrosine interacting-like 1): Styxl1<em1Xjg>/Styxl1<em1Xjg> PMID:38168070; Styxl1<em2Xjg>/Styxl1<em2Xjg> PMID:38168070
- Tnp1 (transition protein 1): Tnp1<tm1Mlm>/Tnp1<tm1Mlm> PMID:10781074
- Ttc21a (tetratricopeptide repeat domain 21A): Ttc21a<em1Fzh>/Ttc21a<em1Fzh> PMID:30929735
- Ttll5 (tubulin tyrosine ligase-like family, member 5): Ttll5<tm1.1N>/Ttll5<tm1.1N> PMID:23558686
- Xpo4 (exportin 4): Xpo4<em1Gshan>/Xpo4<+> PMID:36182935
- Zdhhc19 (zinc finger, DHHC domain containing 19): Zdhhc19<em1Cya>/Zdhhc19<em1Cya> PMID:34445597
- Zpbp (zona pellucida binding protein): Zpbp<tm1Zuk>/Zpbp<tm1Zuk> PMID:17664285

Phenotype: coiled sperm flagellum
abnormal twisting of the sperm flagellum into coils or spirals
Identifier: MP:0009238
Synonyms: coiled sperm tail; curly sperm tail
Parent terms: is a abnormal sperm flagellum morphology
